mitotic sister chromatid separation
Gallus gallus, Gene Ontology annotations

The process in which sister chromatids are physically detached from each other during mitosis.

Identifier: GO:0051306
Synonyms: mitotic sister chromatid resolution; sister chromatid separation during mitosis
Parent terms: is a chromosome separation; is a mitotic cell cycle process; part of mitotic sister chromatid segregation
Aspect: biological process
Evidence codes: IBA biological aspect of ancestor; IEA electronic annotation

Genes annotated directly (3):
- DIS3L2 (DIS3 like 3'-5' exoribonuclease 2): involved in, IEA
- NCAPH2 (non-SMC condensin II complex subunit H2): involved in, IBA
- TEX14 (testis expressed 14, intercellular bridge forming factor): involved in, IEA; IBA
